Organism: Homo sapiens
Source: Enrichr library Rare Diseases AutoRIF Gene Lists
Set type: genes associated with a disease
Resource: https://amp.pharm.mssm.edu/geneshot/

Genes (107):
- ADM (adrenomedullin)
- AFP (alpha fetoprotein)
- AIRE (autoimmune regulator)
- ANG (angiogenin)
- AQP4 (aquaporin 4)
- ARHGAP26 (Rho GTPase activating protein 26)
- ATM (ATM serine/threonine kinase)
- AVP (arginine vasopressin)
- BAD (BCL2 associated agonist of cell death)
- BCR (BCR activator of RhoGEF and GTPase)
- BMPER (BMP binding endothelial regulator)
- C3 (complement C3)
- CA2 (carbonic anhydrase 2)
- CAV2 (caveolin 2)
- CD19 (CD19 molecule)
- CD1A (CD1a molecule)
- CD4 (CD4 molecule)
- CD5 (CD5 molecule)
- CD68 (CD68 molecule)
- CDR1 (cerebellar degeneration related 1)
- CDR2 (cerebellar degeneration related protein 2)
- CDR2L (cerebellar degeneration related protein 2 like)
- CEACAM5 (CEA cell adhesion molecule 5)
- CEL (carboxyl ester lipase)
- CGN (cingulin)
- CHAD (chondroadherin)
- CIC (capicua transcriptional repressor)
- CNTNAP2 (contactin associated protein 2)
- COIL (coilin)
- CRH (corticotropin releasing hormone)
- CRP (C-reactive protein)
- CTLA4 (cytotoxic T-lymphocyte associated protein 4)
- CXCL13 (C-X-C motif chemokine ligand 13)
- DAP (death associated protein)
- DNER (delta/notch like EGF repeat containing)
- DPYSL5 (dihydropyrimidinase like 5)
- ELAVL2 (ELAV like RNA binding protein 2)
- ELAVL3 (ELAV like RNA binding protein 3)
- ELAVL4 (ELAV like RNA binding protein 4)
- ERBB2 (erb-b2 receptor tyrosine kinase 2)
- ERG (ETS transcription factor ERG)
- FAS (Fas cell surface death receptor)
- FGF23 (fibroblast growth factor 23)
- FOXP3 (forkhead box P3)
- GAN (gigaxonin)
- GCA (grancalcin)
- GFAP (glial fibrillary acidic protein)
- GHRH (growth hormone releasing hormone)
- GPI (glucose-6-phosphate isomerase)
- HLA-A (major histocompatibility complex, class I, A)
- HLA-B (major histocompatibility complex, class I, B)
- HMGCR (3-hydroxy-3-methylglutaryl-CoA reductase)
- HP (haptoglobin)
- ICAM1 (intercellular adhesion molecule 1)
- IFIH1 (interferon induced with helicase C domain 1)
- IGLON5 (IgLON family member 5)
- ITCH (itchy E3 ubiquitin protein ligase)
- KIT (KIT proto-oncogene, receptor tyrosine kinase)
- KY (kyphoscoliosis peptidase)
- LGI1 (leucine rich glioma inactivated 1)
- MAG (myelin associated glycoprotein)
- MAK (male germ cell associated kinase)
- MAL (mal, T cell differentiation protein (MAL blood group))
- MARCO (macrophage receptor with collagenous structure)
- MEN1 (menin 1)
- MKI67 (marker of proliferation Ki-67)
- MPG (N-methylpurine DNA glycosylase)
- MUSK (muscle associated receptor tyrosine kinase)
- MYC (MYC proto-oncogene, bHLH transcription factor)
- MYCN (MYCN proto-oncogene, bHLH transcription factor)
- NAPB (NSF attachment protein beta)
- NODAL (nodal growth differentiation factor)
- NPS (neuropeptide S)
- NUMB (NUMB endocytic adaptor protein)
- OAT (ornithine aminotransferase)
- PCNA (proliferating cell nuclear antigen)
- PML (PML nuclear body scaffold)
- PNMA1 (PNMA family member 1)
- PNMA2 (PNMA family member 2)
- PNP (purine nucleoside phosphorylase)
- POLE (DNA polymerase epsilon, catalytic subunit)
- POMC (proopiomelanocortin)
- PRKCG (protein kinase C gamma)
- PRKN (parkin RBR E3 ubiquitin protein ligase)
- PRL (prolactin)
- PTHLH (parathyroid hormone like hormone)
- RCVRN (recoverin)
- REN (renin)
- RPE (ribulose-5-phosphate-3-epimerase)
- RYR1 (ryanodine receptor 1)
- RYR2 (ryanodine receptor 2)
- RYR3 (ryanodine receptor 3)
- SCD (stearoyl-CoA desaturase)
- SLA (Src like adaptor)
- SMS (spermine synthase)
- SOX1 (SRY-box transcription factor 1)
- SOX2 (SRY-box transcription factor 2)
- SRI (sorcin)
- TNF (tumor necrosis factor)
- TNFSF13B (TNF superfamily member 13b)
- TRH (thyrotropin releasing hormone)
- TRIM33 (tripartite motif containing 33)
- TTN (titin)
- UBC (ubiquitin C)
- VEGFA (vascular endothelial growth factor A)
- VIP (vasoactive intestinal peptide)
- ZIC4 (Zic family zinc finger 4)

Set: Paraneoplastic Neurologic Disorders
